GO term: luteinizing hormone receptor activity
Species: Xenopus tropicalis
Database: Gene Ontology annotations
Description: Combining with luteinizing hormone (also called lutropin) to initiate a change in cell activity.
Identifier: GO:0004964
Synonyms: LH receptor; LHR; lutropin receptor
Parent terms: is a G protein-coupled receptor activity; is a protein-hormone receptor activity
Aspect: molecular function
Evidence codes: IBA biological aspect of ancestor; IEA electronic annotation

Genes annotated directly (1):
- lhcgr (luteinizing hormone/choriogonadotropin receptor): enables, IEA; IBA
